Organism: Xenopus tropicalis
Source: Gene Ontology annotations
Aspect: molecular function
Evidence codes: IBA biological aspect of ancestor

Genes annotated directly: enables, IBA (6):
- smg7 (SMG7 nonsense mediated mRNA decay factor)
- tep1
- nop10 (NOP10 ribonucleoprotein)
- smg5 (SMG5 nonsense mediated mRNA decay factor)
- tert
- smg6 (SMG6 nonsense mediated mRNA decay factor)

GO term: telomerase RNA binding
Binding to the telomerase RNA template.
Identifier: GO:0070034
Parent terms: is a RNA binding
